Organism: Homo sapiens
Source: Enrichr library PFOCR Pathways 2023
Set type: genes read from a pathway figure of a published paper
Resource: https://pfocr.wikipathways.org/

Genes (14):
- FOS (Fos proto-oncogene, AP-1 transcription factor subunit)
- FZD5 (frizzled class receptor 5)
- JAK2 (Janus kinase 2)
- JUN (Jun proto-oncogene, AP-1 transcription factor subunit)
- LRP5 (LDL receptor related protein 5)
- LRP6 (LDL receptor related protein 6)
- ROR1 (ROR family WNT receptor 1)
- SMAD2 (SMAD family member 2)
- SMAD3 (SMAD family member 3)
- SMAD4 (SMAD family member 4)
- SMO (smoothened, frizzled class receptor)
- STAT3 (signal transducer and activator of transcription 3)
- WNT5A (Wnt family member 5A)
- ZEB1 (zinc finger E-box binding homeobox 1)

Gene list: PMC4234172 F2
Study: PMC4234172
